GO term: (R)-2-hydroxyglutarate (NAD+) dehydrogenase activity
Species: Homo sapiens
Database: Gene Ontology annotations
Description: Catalysis of the reaction: (R)-2-hydroxyglutarate + NAD+ = 2-oxoglutarate + NADH + H+.
Identifier: GO:0120568
Parent terms: is a oxidoreductase activity, acting on the CH-OH group of donors, NAD or NADP as acceptor; is a (R)-2-hydroxyglutarate dehydrogenase activity
Aspect: molecular function
Evidence codes: IEA electronic annotation

Genes annotated directly (1):
- PHGDH (phosphoglycerate dehydrogenase): enables, IEA
